nicotinate phosphoribosyltransferase activity
Macaca mulatta, Gene Ontology annotations

Catalysis of the reaction: nicotinate + 5-phospho-alpha-D-ribose 1-diphosphate + ATP + H2O = nicotinate beta-D-ribonucleotide + ADP + phosphate + diphosphate.

Identifier: GO:0004516
Parent terms: is a ligase activity, forming carbon-nitrogen bonds
Aspect: molecular function
Evidence codes: IBA biological aspect of ancestor; IEA electronic annotation

Genes annotated directly (1):
- NAPRT (nicotinate phosphoribosyltransferase): enables, IBA; IEA
